# deoxyribonucleoside triphosphate catabolic process

Organism: Homo sapiens
Source: Gene Ontology annotations
Aspect: biological process
Evidence codes: IEA electronic annotation

The chemical reactions and pathways resulting in the breakdown of a deoxyribonucleoside triphosphate, a compound consisting of a nucleobase linked to a deoxyribose sugar esterified with triphosphate on the sugar.

Genes annotated directly (1):
- ITPA (inosine triphosphatase): involved in, IEA

Further genes annotated to more specific terms (6):
DUT, DCTPP1, Q6ZN92, NUDT16, NUDT15, SAMHD1

Identifier: GO:0009204
Synonyms: deoxyribonucleoside triphosphate breakdown; deoxyribonucleoside triphosphate catabolism; deoxyribonucleoside triphosphate degradation
Parent terms: is a nucleotide catabolic process; is a deoxyribonucleoside triphosphate metabolic process; is a deoxyribose phosphate catabolic process
Child terms with annotated genes: dGTP catabolic process (2); dCTP catabolic process (1); dITP catabolic process (1); dATP catabolic process (1); dUTP catabolic process (2)
